Organism: Caenorhabditis elegans
Source: WormBase anatomy annotations

Genes expressed here (3):
- egl-18 (Putative transcription factor egl-18): WBPaper00004833
- elt-6 (Transcription factor elt-6): WBPaper00004833
- hcp-3 (Histone H3-like centromeric protein hcp-3): uncertain, WBPaper00005281

Genes expressed here: WBPaper00040986 (4):
- cnd-1 (Neurogenic differentiation factor 1)
- F21D5.9 (C2H2-type domain-containing protein)
- fkh-4 (Forkhead box protein fkh-4)
- myrf-2 (Myelin regulatory factor homolog 2, N-terminal)

Structure: ABalpapaaa
embryonic cell
Identifier: WBbt:0006257
Parent terms: is a embryonic cell
